Compound: NSC51349
Species: Homo sapiens
Database: Probes & Drugs

Targets (4):
- PPARG (peroxisome proliferator activated receptor gamma): cellular pActivity 5.96
- KDM4E (lysine demethylase 4E): biochemical pActivity 4.45
- KMT2A (lysine methyltransferase 2A): biochemical pActivity 4.6
- MEN1 (menin 1): biochemical pActivity 4.6
